Organism: Schizosaccharomyces pombe
Source: PomBase single-locus phenotype annotations

Genes whose perturbation gives this phenotype (2):
- bir1 (survivin Bir1): cut17-275 (amino_acid_mutation, Not assayed or wild type, microscopy) PMID:11554922
- cut1 (separase): cut1-206 (amino_acid_mutation, Not assayed or wild type, microscopy) PMID:9802907

Phenotype: arrested mitotic spindle elongation during anaphase B
A cellular process phenotype observed in the vegetative growth phase of the life cycle in which mitotic spindle elongation ends earlier than normal during anaphase B. Elongation stops before the spindle reaches its normal maximum length.
Identifier: FYPO:0004830
Synonyms: arrested mitotic spindle elongation during anaphase B during vegetative growth; arrested mitotic spindle extension during anaphase B; arrested spindle elongation during anaphase B during mitotic cell cycle; mitotic spindle elongation arrested during anaphase B
Parent terms: is a abnormal mitotic spindle elongation; is a abnormally arrested mitotic cell cycle progression; is a regulation phenotype during vegetative growth
